# nucleobase-containing compound catabolic process (GO:0034655)

Organism: Caenorhabditis elegans
Source: WormEnrichr library GO Biological Process 2018
Set type: genes annotated to a Gene Ontology biological process

Genes (13):
- C08F8.2 (ATP-dependent RNA helicase SUV3 homolog, mitochondrial)
- cps-6 (Endonuclease G, mitochondrial)
- crn-4 (3'-5' exonuclease crn-4)
- dcr-1 (Death-promoting deoxyribonuclease)
- dcs-1 (5'-(N(7)-methyl 5'-triphosphoguanosine)-;m7GpppX diphosphatase)
- dis-3 (putative exosome complex exonuclease RRP44)
- disl-2 (DIS3-like exonuclease 2)
- eri-1 (3'-5' exonuclease eri-1)
- mtr-4 (mRNA transport homolog 4)
- pnpt-1 (polyribonucleotide nucleotidyltransferase)
- rnst-2 (Ribonuclease T2 protein rnst-2)
- skih-2 (Helicase SKI2W)
- tsn-1 (Staphylococcal nuclease domain-containing protein 1)
